# postsynaptic Golgi apparatus (GO:0150051)

Organism: Homo sapiens
Source: miEAA, GO Annotations indirect mature

microRNAs (43):
hsa-miR-410-3p hsa-miR-6773-3p hsa-miR-92a-3p hsa-miR-367-3p hsa-miR-548c-3p hsa-miR-4446-5p hsa-miR-1277-5p hsa-miR-363-3p hsa-miR-215-3p hsa-miR-128-3p hsa-miR-4635 hsa-miR-216a-3p hsa-miR-3681-3p hsa-miR-190a-3p hsa-miR-6832-3p hsa-miR-5011-5p hsa-miR-578 hsa-miR-5589-3p hsa-miR-211-5p hsa-miR-26b-5p hsa-miR-92b-3p hsa-miR-204-5p hsa-miR-6785-5p hsa-miR-513a-3p hsa-miR-760
hsa-miR-3606-3p hsa-miR-6883-5p hsa-miR-4728-5p hsa-miR-4755-5p hsa-miR-32-5p hsa-miR-149-3p hsa-miR-526b-5p hsa-miR-623 hsa-miR-513c-3p hsa-miR-25-3p hsa-miR-6781-5p hsa-miR-2467-3p hsa-miR-3186-3p hsa-miR-2467-5p hsa-miR-34a-5p hsa-miR-7112-5p hsa-miR-377-3p hsa-miR-5006-3p
